# BICR56

Organism: Homo sapiens
Source: Harmonizome dataset DepMap CRISPR Gene Dependency
Set type: cell line
Association: gene-cell line associations by sensitivity of cell line to gene knockdown
Measurement: relative cell proliferation

cell line derived from upper_aerodigestive_tract (Cancer Cell Line Encyclopedia)

Genes (362):
TNFSF10, SEPTIN11, ESCO1, TFCP2, KLHL14, RARG, DUSP5, MTMR3, VAV3, SMARCC2, RAD50, USP15, MIDN, ZC3HC1, CABYR, SVIL, DHRS7B, CNOT8, UBE2G1, OTUD1, MMD, HASPIN, PIP4P1, RAPGEFL1, CD151,
HOXD12, NFE2L1, SMARCD2, MFSD1, ITGA6, SIDT2, USP38, ATOSA, PPP1CC, DYNC1LI2, PHGR1, PIAS4, UBE3C, FERMT1, SRL, TMEM41A, GRB7, PPARA, SPINT2, CTXN3, ASXL3, SMG9, API5, HES1, KRT34,
HIGD1B, LEAP2, PRMT9, OLFM4, PPP2R5E, RECQL5, SLC4A1AP, PIGV, EDF1, GRIA3, UFSP2, TEAD3, ZNF460, SGO2, AFDN, PUM1, VAC14, TAF4B, ZNF491, FOXE3, ARID4B, SREK1IP1, SMARCC1, AMOTL1, SLCO3A1,
ATF7IP, C11orf65, HDAC8, RAB27A, PLAA, IL1B, P2RY12, HABP4, CENPO, RAB35, NHERF2, TAC4, CALHM3, RBM34, THUMPD1, SEPTIN2, RLF, CTDSPL2, H2BC1, RIOK3, ICMT, H2AC1, MPDU1, OR6C74, TP63,
SLC36A1, FBXW7, GLYR1, EIF2AK4, GAB1, BLM, KPNA6, CAPRIN1, ELOVL1, ITGA3, E2F1, IL23R, ERCC6L, NEURL1, ODR4, TDP2, PDS5B, PIP4K2C, NRG1, POTEC, DDI2, OR4S2, DTD1, CKAP2L, SP110,
TM2D2, KCTD5, KIFC2, KRT5, GCNT4, HNRNPH3, NGLY1, ARMCX5, CBLL1, PDIA2, RAP1GAP, CCDC51, PPIL3, DDX31, PIGW, CTNNA1, DTNA, MCPH1, TMEM89, RAD23B, PAK4, HSPA13, GALNT4, OTUD7A, SLCO6A1,
CRIPT, OR6B2, ESCO2, UBE4B, ACSL4, ACRBP, PIGP, ALG3, AMER3, DPH5, MMP21, ITGB1, DPM1, SNRK, NREP, ATP11B, SLC30A10, DPH6, NEK7, OR9K2, SAPCD1, FNDC8, CCDC6, UAP1, PIGS,
LGALS7, SLC25A34, PARP1, ENTREP2, CCL8, DOLPP1, RSF1, XPA, PCDHGA12, CEP43, DCAF15, DDX19A, MBIP, ZNF670, TBC1D10A, PABIR1, UPF3A, NGRN, MRPL52, PCIF1, NARS2, ELK3, MSL2, ZSCAN20, MN1,
TRPM1, ARID1A, MAP7D3, LIN54, PIGC, WNT9B, TRIM28, PSME3, GOLGA6L6, RRP8, ZXDC, SLC25A46, TBC1D20, COMMD8, ALG8, HSBP1, SLC6A9, CCDC93, UBXN2A, WDR4, RMI2, TGIF2, EMC6, VPS26A, JUNB,
NPW, LEP, ZNF792, MAL, KLHL27, OTOS, CEP152, FKBPL, GZMA, EGFR, DPM2, CENPP, NIPAL1, CFAP44, PLEKHA6, SSR2, CARMIL3, MARK2, KLHDC4, CBLB, CCDC85C, GPR26, ZBTB14, PRRG3, EMC2,
DSP, RBIS, CDK15, BCAR1, ASNS, ZW10, PIGL, HSF2, CCDC47, ASXL1, TCTA, RANBP3, ZNF181, PLA2G4F, KDM1A, SP1, PAK2, DDX1, TTC3, ALKBH5, RERG, MMGT1, UGP2, RPS6KA3, SLC33A1,
COMMD3, OTUD5, ZNF681, LCE3E, AP3D1, ERBB2, TNF, SYNPO2, NOTO, ATP13A1, EPC1, SKIC2, ZNF622, CXXC1, NEMF, TADA3, DAPK3, TMEM164, PRKRIP1, PXN, MBNL2, CDK5RAP1, SCML2, ZDHHC20, SHC1,
GTF2I, LAGE3, APOO, POLG2, AURKAIP1, PCM1, IFFO1, SLC17A7, ZWILCH, PUS7, MESP2, RBFA, SYT3, RNF207, TRMT61A, RIF1, STT3A, FASTKD2, ZFP36L1, C6orf89, BTBD6, GOLT1B, ANKRD29, MRPL51, CDIN1,
PITHD1, MAML1, CEPT1, RGPD4, MTNR1B, TIPARP, EIF4ENIF1, BLOC1S3, PELI1, SLC8A1, STARD7, NPBWR2, ZNF845, MT1H, TMEM165, CERT1, ANKRD10, GJD3, XAGE3, FLII, XKR8, ZNF683, IWS1, KRTAP10-8, SYNCRIP,
EMC10, BIRC2, PMM2, ATP11A, UBE2V2, EFNA1, ATG9A, DNAJB11, RCOR1, CCDC12, ERBB3, KRT85

Link: https://depmap.org/portal/cell_line/ACH-000771
